Phenotype: Muscle fiber calsequestrin 1-containing inclusion bodies
Species: Homo sapiens
Database: Human Phenotype Ontology gene annotations
Description: The presence of inclusion bodies within the cytoplasm of muscle cells that demonstrate immunoreactivity for calsequestrin 1.
Identifier: HP:0034940
Parent terms: is a Muscle fiber inclusion bodies

Genes with this phenotype in their diseases (1):
- CASQ1 (calsequestrin 1): myopathy due to calsequestrin and SERCA1 protein overload (OMIM:616231, 2/2)
